Organism: Homo sapiens
Source: ChEA3, Enrichr query co-occurrence library
Content: the 300 genes that most often appear with the factor in gene lists submitted for enrichment analysis

Co-occurring genes (299):
BHLHE40, FASN, HOOK2, NCOA3, EGR1, DDR2, FOS, DDIT4, PXDN, JUN, SLC22A5, CDKN1A, MYC, INSIG1, LDLR, CEBPB, ITM2C, CTDSP2, LRIG1, PRNP, JUNB, ABCA1, CCND1, VEGFA, ID3,
TXNIP, JUND, DUSP12, ID1, FADS1, FANCA, PTP4A3, ZFP36L1, MKNK2, SGK1, SREBF2, NR4A1, GDF15, NCOR2, DNPEP, PDPK1, GSN, CD9, HSPB1, HHAT, LGALS1, AHNAK, AURKB, BTG2, ID2,
SLC2A1, ANXA2, ATF3, DLEC1, HMGCS1, STAT3, SLC7A5, DUSP6, APOE, FN1, NDRG1, KLF4, HOOK1, CLU, CEBPA, BCL6, PCDHB16, CELSR1, GNPDA1, FADS2, FTH1, LDHA, STAT1, COL1A1, ACLY,
SQSTM1, PLEC, NFKBIA, LMNA, CEBPD, GLUL, LGALS3BP, VIM, GRN, SQLE, ZFP36, SPARC, PKM, GAPDH, FLNB, IFITM3, ALDOA, EPAS1, SERPINH1, ACTB, IRF1, PLPPR3, HMOX1, SOCS3, NOTCH1,
ELOVL6, TINAGL1, LPIN1, IGFBP5, RHOB, DHCR24, KLF6, THBS1, RXRA, CCN2, MID1IP1, GATD3, HSPA8, MRTFA, PRKCSH, PTPRF, CTSD, CKB, TGM2, SDC4, ENO1, PKN1, DHCR7, TSC22D1, GC,
XBP1P1, MRPS12, MTCH1, TRAF3, SOAT2, C3, IRS2, BCL3, UBC, LGALS3, HSPA5, CSTB, HIF1A, CITED2, IGFBP3, MYH9, SMAD3, PGAP3, IGFBP2, IDI1, APP, CD44, S100A6, ACTG1, FDFT1,
FABP5P1, TCF7L1, ABCB1, LSS, B2M, MSMO1, SOX4, TSC22D3, JUP, PLPP3, PSAT1, NFIC, NHERF1, DHRS3, IER3, MGST1, IER2, C1D, LY6E, TCF7L2, NR3C1, VSIG2, PPARG, PHLDA1, KLF10,
RARA, MRPS7, GADD45B, SLC3A2, CSRP1, FKBP5, SERPINE2, FOSL2, EPHX1, ICAM1, HSP90AA1, TSPO, NFIX, TIMP3, IGFBP4, FSCN1, CXXC5, CXXC1, FOXO3, COL18A1, MXI1, CTSB, HSPG2, ATF4, PHGDH,
KRT8, ZFP36L2, TNFRSF1A, NR1D1, CAV1, CCND2, SLC1A5, DPYSL2, TIMP2, TUBA1A, NFE2L2, CD81, CD74, IGF1R, ADGRG1, ACACA, TAGLN2, KLF9, S100A10, PIK3R1, UCP2, DDR1, CCN1, SCARB1, LPL,
RNASE12, FDPS, IRF7, EZR, SULF2, LITAF, TFRC, LONP1, S100A4, POLR1G, PLXNB2, PFKFB3, SLC38A1, P4HB, ADM, ALDOC, ITGA6, MT2A, NFIB, SLC38A2, SLC6A6, FOXO1, CNTN1, SOX9, RUNX1,
BTG1, DDOST, AGRN, TNS3, SMAD7, GADD45A, ESR1, PIM3, ANXA1, CPT1A, CST3, MGLL, BSG, ABCG1, ACTN4, SERPINB8, EFNA1, SLC16A3, FLNA, NFIA, GJA1, SMIM29, FGFR1, SP1, CIRBP,
CHEK2, PXMP2, GADD45G, ZMIZ1, GPX4, ACSS2, TUBA4A, G0S2, MAFB, PLIN2, EGFR, MFGE8, KLF13, HERPUD1, ETS1, TUBB2A, DDIT3, H1-2, GNAI2, CTNNB1, ANGPTL4, TGIF1, COMT, HSP90AB1

Transcription factor: SREBF1 (sterol regulatory element binding transcription factor 1)
